# tRNA export from nucleus

Organism: Gallus gallus
Source: Gene Ontology annotations
Aspect: biological process
Evidence codes: IEA electronic annotation

The directed movement of tRNA from the nucleus to the cytoplasm.

Genes annotated directly (2):
- XPOT (exportin for tRNA): involved in, IEA
- SSB (Sjogren syndrome antigen B): involved in, IEA

Identifier: GO:0006409
Synonyms: tRNA export from cell nucleus; tRNA export out of nucleus; tRNA transport from nucleus to cytoplasm; tRNA-nucleus export
Parent terms: is a RNA export from nucleus; is a tRNA transport
Child terms with annotated genes: tRNA re-export from nucleus (1)
